Relations of Homo sapiens ATOH7 in MSigDB transcription factor motif sets, through Pathway Commons

ATOH7 has its expression controlled by FOXM1; LEF1; MEF2A; MYOD1; NFIL3; NR1H4; NR3C1; PDX1; POU2F1; SP1; TAL1; TCF3; TCF4; ZBTB18.